mannose metabolic process
Nakaseomyces glabratus CBS 138, Gene Ontology annotations

The chemical reactions and pathways involving mannose, the aldohexose manno-hexose, the C-2 epimer of glucose. The D-(+)-form is widely distributed in mannans and hemicelluloses and is of major importance in the core oligosaccharide of N-linked oligosaccharides of glycoproteins.

Identifier: GO:0006013
Synonyms: mannose metabolism
Parent terms: is a hexose metabolic process
Child terms with annotated genes: mannose biosynthetic process (2)
Aspect: biological process
Evidence codes: IEA electronic annotation

Genes annotated directly (1):
- CAGL0E05148g: acts upstream of or within, IEA

Further genes annotated to more specific terms (2):
CAGL0B02321g CAGL0I04312g
